# sepal development

Organism: Arabidopsis thaliana
Source: Gene Ontology annotations
Aspect: biological process
Evidence codes: IGI genetic interaction; IMP mutant phenotype

The process whose specific outcome is the progression of the sepal over time, from its formation to the mature structure.

Genes annotated directly (4):
- ARF10 (auxin response factor 10): acts upstream of or within, IMP PMID:17672844
- AT2G22370 (mediator of RNA polymerase II transcription subunit): acts upstream of or within, IGI with AG PMID:23326539
- PTL (Duplicated homeodomain-like superfamily protein): acts upstream of or within, IGI with CUC1 PMID:22507233
- SEP4 (K-box region and MADS-box transcription factor family protein): acts upstream of or within, IMP PMID:15530395

Further genes annotated to more specific terms (1):
CYP71

Identifier: GO:0048442
Parent terms: is a floral organ development; is a phyllome development; part of flower calyx development
Child terms with annotated genes: sepal morphogenesis (1)
